negative regulation of striated muscle cell apoptotic process
Homo sapiens, Harmonizome dataset GO Biological Process Annotations

Any process that increases the rate or extent of striated muscle cell apoptotic process, a form of programmed cell death induced by external or internal signals that trigger the activity of proteolytic caspases whose actions dismantle a striated muscle cell and result in its death. (Gene Ontology, GO_0010664)

Link: http://amigo.geneontology.org/amigo/term/GO:0010664
Set type: biological process
Association: gene-biological process associations from curated gene annotations
Measurement: association by literature curation

Genes (10):
- MYOCD (myocardin)
- ILK (integrin linked kinase)
- HEY2 (hes related family bHLH transcription factor with YRPW motif 2)
- PDPK1 (3-phosphoinositide dependent protein kinase 1)
- NKX2-5 (NK2 homeobox 5)
- BMP7 (bone morphogenetic protein 7)
- HMGCR (3-hydroxy-3-methylglutaryl-CoA reductase)
- SFRP2 (secreted frizzled related protein 2)
- HAND2 (heart and neural crest derivatives expressed 2)
- BAG3 (BAG cochaperone 3)
